Organism: Mus musculus
Source: MSigDB 2026.2.Mm, Mammalian Phenotype Ontology

Members (187):
4933434E20Rik, Acacb, Actn4, Adamts10, Adamts17, Adamts3, Agpat2, Akt1, Aktip, Aldh18a1, Alkal2, Angptl2, Ap1s2, Arhgap1, Arhgap31, Arhgap5, Arid2, Arv1, Atg16l1, Atm, Atp11a, B4galt1, B9d2, Bag3, Baiap2,
Bmal1, Brca1, Brd2, Bscl2, Bub1b, C1qtnf1, Cacna1c, Casz1, Cav1, Cbs, Cby1, Ccdc3, Ccdc92, Cdkal1, Cfap53, Chd2, Chtop, Cidec, Cir1, Cisd2, Cnot3, Cnot6l, Col4a2, Col5a2, Col5a3,
Coro1c, Crim1, Csf2, Cyfip2, Dgat2, Dguok, Dhcr24, Dse, Dsg3, Dsg4, Ebf1, Efemp1, Efemp2, Ehbp1l1, Ercc1, Ewsr1, Fabp5, Fbn1, Fgfr2, Fmo5, Gabbr1, Gatm, Gcgr, Gip, Gm5544,
Gnas, Gucy2c, H13, Hat1, Hells, Hmgxb3, Hnf1a, Hr, Hsd11b1, Igf2bp2, Ikbkg, Ins2, Insig1, Itprid2, Kcnj11, Kifbp, Kl, Krt71, Lbr, Lef1, Lepr, Leprot, Lipa, Lipe, Lmna,
Lncpint, Lpo, Lypd3, Lztfl1, Maf1, Mapk8, Mbd5, Mcoln1, Mir378a, Morc2a, Mpv17, Mpzl3, Mtfmt, Mybphl, Myo9a, Naxd, Ninj2, Npat, Nsun2, Osmr, Pbx1, Pcbp2, Pdyn, Pdzk1, Pgf,
Phf2, Pik3r1, Pkp1, Plin1, Plin2, Pnliprp1, Pnpla7, Polb, Polg, Pon3, Pou3f2, Ppa1, Ppard, Pparg, Prlh, Prmt3, Prmt7, Psmb10, Psph, Ptpn11, Pycr2, Rassf9, Rln3, Rpgrip1l, Rps9,
Samd4, Scn3b, Serpine1, Sertad2, Setd5, Sh3kbp1, Sh3pxd2a, Sh3pxd2b, Sik3, Sirt6, Sirt7, Slc13a4, Slc20a2, Smg9, Smtn, Snrk, Sqstm1, Sra1, Ssr2, Steap4, Stim1, Ten1, Tent5c, Terf2ip, Tgfb1,
Tk2, Traf6, Trim45, Trp53, Trpv1, Tulp4, Twist2, Unk, Xpnpep1, Zfp36, Zfp469, Zmpste24

Gene set: MP_ABNORMAL_HYPODERMIS_MORPHOLOGY
any structural anomaly of the irregular layer of loose connective tissue containing fibroblasts, adipose cells, and macrophages, that is immediately deep to the skin and superficial to the deep fascia; usually consisting primarily of a fatty layer and may also include a muscle layer and/or a fibrous layer, or it may occur as a membranous layer only, being nearly devoid of fat; it contains skin ligaments extending between the dermis and deep fascia, cutaneous nerves, and superficial vessels, with terminal branches passing into the skin layers
Exact source: MP:0003705
